# regulation of RIG-I signaling pathway (GO:0039535)

Organism: Homo sapiens
Source: miEAA, GO Annotations indirect mature

microRNAs (41):
- hsa-miR-204-5p
- hsa-miR-548h-3p
- hsa-miR-548bb-3p
- hsa-miR-548aa
- hsa-miR-6840-3p
- hsa-miR-3139
- hsa-miR-124-3p
- hsa-miR-548t-3p
- hsa-miR-1915-3p
- hsa-miR-665
- hsa-miR-375-3p
- hsa-miR-548ac
- hsa-miR-513b-5p
- hsa-miR-4487
- hsa-miR-548ap-3p
- hsa-miR-6764-5p
- hsa-miR-4726-3p
- hsa-miR-34a-5p
- hsa-miR-548d-3p
- hsa-miR-641
- hsa-miR-98-5p
- hsa-let-7b-5p
- hsa-miR-128-3p
- hsa-miR-3199
- hsa-miR-365b-5p
- hsa-miR-498-5p
- hsa-miR-4279
- hsa-miR-3617-5p
- hsa-miR-4777-3p
- hsa-miR-365a-5p
- hsa-miR-2355-5p
- hsa-miR-708-5p
- hsa-miR-6778-3p
- hsa-miR-548z
- hsa-miR-16-5p
- hsa-miR-4457
- hsa-miR-8052
- hsa-miR-1-3p
- hsa-miR-125b-2-3p
- hsa-miR-3613-3p
- hsa-miR-28-5p
